Set: PMC4266326 F2a
Species: Homo sapiens
Database: Enrichr library PFOCR Pathways 2023
Study: PMC4266326
Set type: genes read from a pathway figure of a published paper
Resource: https://pfocr.wikipathways.org/

Genes (12):
- IFNB1 (interferon beta 1)
- IL2 (interleukin 2)
- IL20 (interleukin 20)
- IL21 (interleukin 21)
- IL22 (interleukin 22)
- IL22B
- IL25 (interleukin 25)
- IL27 (interleukin 27)
- IL32 (interleukin 32)
- IL6 (interleukin 6)
- TGFB1 (transforming growth factor beta 1)
- TNF (tumor necrosis factor)
